Organism: Homo sapiens
Source: GTRD 20.06 (part 6 of 7)
Method: at least one ChIP-seq meta-cluster of the factor in the promoter, -1000 to +100 bp from the transcription start site

Bound genes, continued:
CTNNA1-AS1, ALMS1, VPS8, ZNF383, RPS16, ENSG00000226604, F2RL1, SESN2, RPL21P57, UQCRQ, ENSG00000159239, PTPRC, RNU6-1154P, GTF2A2, PDLIM7, KLK15, SLC9A6, CTNND1, IGHV3-75, ZC3H12C, MAP4K1-AS1, AC011468.5, ENSG00000279742, ANKDD1A, RBM47,
SAA2, MC5R, RAD17, ENSG00000241990, PTRH2, ZNF565, ENSG00000259130, MIPEP, RET, SHARPIN, CYC1, C1QTNF1, TSEN54, AC004832.5, DYNC2LI1, OASL, ASCC1, PLCL2, CSNK1D, ASB9, ENSG00000205794, CDRT15L2, AL355001.2, COPE, PRKAB1-AS1,
H2AC10P, SAPCD1, FAM185A, TRBV7-4, CCDC112, CRLF3, ZDHHC12, ENSG00000282827, JAK3, MYCL, FMR1, ENSG00000225194, ZNF826P, PMPCA, ENSG00000276805, HGD, NUTM2A-AS1, RABGAP1L-DT, TMEM183A, ENSG00000262801, FCHO2, LINC01322, ENSG00000225650, TBC1D10C, TBL1X,
ENSG00000280544, SPICE1, AL049840.6, LMBRD2, TPP1, DENR, PDCD6IPP2, C1orf220, BCL2L1, SPSB1, ENSG00000272853, RNU4-18P, DEUP1, AC009269.5, GLIS2, LOC124900372, AC241644.3, GSR, LINC01116, ATAD3B, INTS1, RGS9BP, ENSG00000253917, FSCN1, ZNF138,
TRIO, AL117378.2, ENSG00000228288, TRBV27, AMZ2, CASK, IGHV4-30-2, ZNF493, PET117, ACYP2, ENSG00000183308, CD300LG, HSP90AB1, EEF1A2, ENSG00000282804, TEX26-AS2, SEC14L5, AL592166.1, CAMK2N2, ATP6V0E2-AS1, ZNF280B, HERC6, SEMA4F, SCRT1, MRPL2,
ENSG00000269145, DCAF13, STXBP2, DHRS4, MRPS26, TUFM, AL109945.1, RAB5B, ENSG00000275945, RAPGEF6, HMGCLL1, FXYD1, AQP4-AS1, CHAC2, ENSG00000272741, SLFN5, PGM2L1, TSLP, LINC02909, ZNF724, KLHDC4, PHYH, AHCTF1, ENSG00000279840, AL031674.1,
TNS2, ENSG00000141858, RAPGEF3, SUGT1P3, ZDHHC9, SINHCAF, SGPP2, DPY19L4, ENSG00000237879, AC008438.2, AASDH, IFT20, AC007029.1, IRF2BPL, DPF2, RPL10P17, NCBP2AS2, DDX5, ATP11A, RFX5, KRABD2, B4GALT1, KLHDC9, C8orf33, PLCH1,
AC138393.3, ZNF331, ENSG00000267110, SMYD1, SHC4, AHCY, ENSG00000188223, NELFE, SMG8, ARAP2, ZRSR2, FA2H, CAPN2, PGAP2, MIR375, MIR4453HG, ENSG00000228782, BRMS1, LINC01978, FMNL2, AC009495.3, LOC105376805, GTF3A, KLHL42, UBXN8,
CD3D, PALLD, MFNG, CSRP1, MIR548H3, ORC1, HEATR5A-DT, PIK3C2A, EXOC7, CD81, ENSG00000269303, CYLD, BEST3, UCP1, ENSG00000234773, AK2, CCZ1B, CENPK, FHOD1, LOC107986337, RNA5SP60, IFT122, LPIN1, LSM11, FAM76A,
SERINC1, CLDN8, ENSG00000225914, SNX31, HGH1, RNF111, BMP7, C22orf39, ZKSCAN2-DT, SLC25A29, ENSG00000261242, LINC00847, RNF152, TLCD1, ID4, PELP1, MEA1, AKAP19, HMBOX1, FAM131A, LPAR3, SLC35F2, AL590560.2, MIEF2, ANXA7,
AP003717.1, ARL8A, SNRPEP9, EPHA7, JSRP1, ENSG00000260281, RNU4-91P, CREBRF, ARC, EMC3, LINC00602, ENSG00000215146, SLCO3A1, ENSG00000254215, POU4F1, WSB1, RTN2, KDM4C, MR1, SCMH1-DT, MBIP, PEX5L, LINC00454, TSSC4, TCTN2,
NR2F2, HOXC6, ENSG00000229715, KSR1, HYLS1, CCDC9, USP27X, TMEM230, CKAP2, PDCD5, H1-10, SNX25, NUAK1, SEC24B, ZNF93, ZNF790, MRPL12, FLVCR1-DT, ENSG00000248444, SCAANT1, SRRM1, PTPN23-DT, ENSG00000217027, EPHA1, LINC00343,
VRK1, SLC9A7, AIP, CEP72, MLH1, AP000781.1, ENSG00000279243, ENSG00000280156, AC144450.1, ENSG00000267188, ENSG00000224897, PPP1R14B, TRAPPC11, ENSG00000254699, ENSG00000282897, NUDT14, MIR339, PSMD14-DT, AC009686.2, BOK, TSTD3, KIRREL1, TMEM208, APH1A, ASPM,
RNF175, AP005121.1, AC003991.1, ZNF789, PDPK1, LRCH4, PLCXD2, GORASP1, ONECUT2, TSPAN1, COL6A2, CACYBP, PTPN3, PEX26, ENSG00000279744, TRAJ42, ENSG00000273189, ENSG00000233928, SSH2, TP53TG5, ENSG00000272679, CREB3L3, FSTL3, SH2D1A, DST,
ENSG00000243675, DNAJB4, COIL, NOTCH1, SMARCAD1-DT, TRAJ17, LOC101928893, PIGA, ANKRD1, UNG, ENSG00000279023, TDRD12, STRA6, AFG3L2, SLC39A11, PARP12, LMNA, GTF3C2-AS2, AC020659.2, TEX9, TXLNG, HSPA8, EXOC6B, LOC102546299, TCIRG1,
SPRED2, SYNE1-AS1, PCBP1-AS1, ENSG00000253413, PSMG4, CD55, CHL1, CAPN1-AS1, ENSG00000274760, AC090692.1, RBM14-RBM4, GLRX2, GPI, ENSG00000261606, RETNLB, RPAIN, TRABD2B, FBXO10, E2F6, KCNA6, ENSG00000250332, AC009093.4, ERBB3, RBFOX3, AC092944.1,
ENSG00000271362, CNNM4, CCDC51, MRPS31P5, NADK2, ACTR2, COMMD10, TXNRD1, RBM18, RPL23AP6, CTNNAL1, PPM1F, AC044849.1, CFAP73, CGB7, ENSG00000279739, RNA5SP283, BAG6, ENSG00000228265, LNCTAM34A, AC142472.1, KANSL1L, ENSG00000251583, LOC100533622, MIR4322,
NDUFA9, RYR2, ROMO1, OTOA, CCDC13, CDNF, ITPR2, DDAH2, C12orf57, ZNF530, ATP5F1D, LOC124900494, ADCY9, TKT, CEMIP, ENSG00000279455, ARL5AP3, CNOT6, ANKH, AC089987.2, PPME1, SEMA4D, MIR210HG, IFT56, PPM1N,
ENDOD1, MINCR, OR2AG1, ENSG00000272446, LRRIQ3, PDCD11, CAMK2N1, OGFOD3, ENSG00000251161, AC020765.2, TP53AIP1, LOC124900517, TRIM80P, SETMAR, ENSG00000252190, ENSG00000254275, TSR2, TPTEP1, DUSP18, COPB2-DT, SP100, ENSG00000238279, CDCA4, POGZ, NEO1,
MIR3178, ENSG00000229212, ENSG00000232065, JUND, RGS1, AC245041.2, SH3BP2, AP004609.3, CCSER2, ZEB2, TSN, KLC2, CUL4B, LRP12, ARHGAP9, ENSG00000278988, PVR, TMED2, NCKIPSD, EHBP1-AS1, JMJD8, TIAL1, CWH43, ALKAL1, ENSG00000237126,
H2BC2P, GSTM3, ODAD1, ANGEL2, ENSG00000279259, RPSAP54, ENSG00000258539, ST8SIA6, ZNF214, IGLV8-61, SLC35B1, SATB2, HEXD, RNF150, INPP5E, RPL26P8, NHSL3, ENSG00000280138, NEK11, AL133499.1, DTHD1, MIR216A, GSG1L2, CDK5RAP3, EZH1,
IFNL1, MIR1258, GSTA5, PPEF1, VRK3, ENSG00000267370, SERTAD4, TIMM8A, IL15RA, RPS20P28, ENSG00000186369, AC080078.1, FAM89A, PPIP5K2, PSMD12, PRDM9, CPE, MEIS1, WBP4, ENSG00000259380, CIPC, ENSG00000242759, SPATA1, TMCC1, PM20D2,
RNF170, SMAD5, AC135048.3, SPRYD7, SMPD3, BET1, NOP9, DDIT4-AS1, AC108134.2, LINC01191, ANAPC4, SNRPD1, DDX42, EPN2-AS1, POLR2D, CHST11, ZNF221, GRAMD4, PLXND1, FAM86MP, APTR, BEND6, UBTD1, AL139099.4, HSP90B1,
GS1-24F4.2, HCK, LINC02458, ZNF609, ESRRB, AC073389.1, RBSN, CD63, MT-ND4L, ITPRIPL2, RAB1B, AC010654.1, C8orf48, ENSG00000232702, ELP6, RGL2, ENSG00000242797, LINC00160, STX16-NPEPL1, AL031665.2, IL17RB, MIDN, UBE2C, ENSG00000198106, RAB3IP-DT,
RIMS3, ENSG00000244167, ENSG00000151327, ZC3H13, TMCC2, ENSG00000232240, EBAG9, EMC8, FAM174B, NARF, ENSG00000248235, ENSG00000263252, LYSET, LTN1, SEPTIN7P1, USP33, AL161669.3, NQO1-AS1, MCM4, SMPDL3B, ENSG00000250692, HMGB3P31, MRPS30-DT, ZNF628, RBL2,
AL583722.3, C1S, ENSG00000267396, ENSG00000244301, MIR153-1, LOC105369728, SLX4IP, LZIC, GPR176, ABCC3, CIAO3, ENSG00000258120, SMOX, UBE2E1, MAPK8IP3-AS1, MEAK7, GCSAML, ENSG00000267591, TBX2, TRIM56, ENSG00000254779, AC090617.1, LSP1P4, MRRF, EPS15,
ENSG00000245958, SPRY2, HMGA1, DMRT2, ANAPC7, KBTBD7, ACSF3, NEK9, ARPIN-AP3S2, SNORA59A, MAMSTR, AC009271.1, VBP1, ENSG00000260498, ENSG00000281808, HIGD1A, SPATA20, AASDHPPT, ENSG00000236255, SPATA2L, ALDH18A1, THOC3, ENSG00000272677, S100A16, XXYLT1,
ENSG00000231920, LINC01467, POU6F1, AC114489.1, SLC6A14, OFD1P17, PYCR1, SENP3, UBE3D, OXR1, TAF5, ENSG00000238287, ZNF367, ENSG00000280116, RPAP3, SEC24C, TRBV11-2, WNT7A, KIF17, NEK2-DT, IFNGR1, ZNF585A, PGAP6, KRT13, EXOSC9,
ENSG00000265758, ZBTB35, PSMB4, KDM1A, ZNF784, CHAC1, PIK3CG, RUMY1, LINC01140, DEXI, TLR1, AC025165.4, PCOLCE, ATF6B, CASP10, PDGFB, PTP4A2, ENSG00000264914, LRIG1, SNAI2, GREB1L-DT, RBM22, KIF9, KIF1B, XRCC4,
KLK1, LRCH3, AL162727.1, SRD5A3-AS1, ZNF774, B3GALNT1, DUSP19, SLC1A3, TMEM74B, WDR27, TMEM268, LMNB1-DT, ARPC2, AP005264.4, TNFSF12, TBC1D16, PUF60, AL365181.3, AC015909.3, RN7SL653P, ARHGEF28, CLU, RNF187, AR, RPL37,
ANKS1A, YAE1-DT, ENSG00000244286, AC008764.6, AC005828.4, ENSG00000261442, ZNF800, C2, ENSG00000276678, ARF5, WASHC2C, CNTLN, ENSG00000268869, AC133550.3, ENSG00000223282, QNG1, CTBP2, CEP164, MYO3B, AP005131.4, ADK, FOXP4, AC092746.1, VESTAR, HECTD3,
DRAM1, SEMA5B, H3C8, MTCP1, GUSB, SESN3, PHF11, LRRD1, FCHSD2, SLC41A3-AS1, VPS37C, CIMAP3, PTGR2, RFPL4AP1, ARHGEF10, PTPRN, GLDC, NBPF12, DNPH1, LINC02845, TTLL1-AS1, TMED1, RASGEF1C, JAM3, NRAD1,
LOC100128093, SGO2, ARG2, MSH5, EYA1, ANKLE2, CCDC175, TRIM45, CCDC28A, TRADD, ENSG00000180071, AL109811.2, KDM5A, CHRNA1, ARHGAP29-AS1, TATDN2, CTU2, ZNF414, EDRF1, PDS5B, ENSG00000230438, PIM3, SREBF1, PPP2R3A, NRXN3,
EHD3, TNFAIP6, NFKBIB, PEX11B, SDS, BTG1, CD38, ENSG00000283101, ENSG00000278041, LINC02610, ENPP5, ENSG00000243016, PIN4, ATXN2, CYB5D2, ALAS1, TBL1XR1, CHLSN, PXDC1, WDR59, ZNF718, ARHGEF9, ENSG00000229097, ENSG00000235159, KIF3A,
ENSG00000249572, SUGP1, DLX2, SATB1, SLC22A23, AC022392.1, LINC01523, DNLZ, H3C13, CYS1, KDM8, MOCS2-DT, ENSG00000273249, ABTB1, WDR11, LINC00355, PRICKLE1, MIR4632, ENSG00000168852, ZIC1, HSPBP1, PFKFB3-AS1, KTN1, LOC124901405, C5orf63,
ENSG00000280893, OTUD5, H2AC7, SLC25A1, ACOX2, ENSG00000258999, LEPROTL1, ENSG00000270344, ENSG00000279886, HLA-F-AS1, AC140118.1, SLC15A4, TSNAX, RFNG, IFI35, LOC107985532, DCBLD1, LOC105370645, ENSG00000258017, AL137009.1, HDHD5, ADSS1, FGL1, MIR4434, MED31,
CGREF1, ENSG00000236121, HIRA, TFF2, AL034548.1, PCAT19, MAP6, MCIDAS, CCNYL6, TP53BP2, ATP9B, GCNT3, PDE4C, PGRMC1, ZNF527, XPNPEP1, TAMALIN, AMBP, ENSG00000279613, GRIN3B, SLC25A53, DHX35, LOC100419928, FBLN1, RASD2,
LOC102723690, RND3, Telomerase-vert, TLE4, CYTOR, GSTA1, PANK3, ARFGEF1-DT, LINC00051, ENSG00000254670, LOC124901582, MET, PYGM, ENSG00000188086, STRN4, GCFC2, FANCI, MT-ND1, CHCHD3, ENSG00000119812, HNRNPM, RGS20, UBE3A, SLC38A1, FGFBP3,
SF3B6, STING1, TTPA, ATF7, SLC44A3, SENP8, SAA2-SAA4, PMEPA1, PLAAT3, ZSCAN10, CARNMT1, CSRNP3, ENSG00000213440, R3HDM2, GPR161, IRAK2, AP1AR, CEBPA, SEMA3D, ENSG00000239523, SIRAL2, APOA5, ENSG00000277112, FOXI1, MCM2,
CSRNP2, AF279873.3, LOC124903523, DDX39A, PMS2, LOC124907725, SACS, PHAX, EIF4E3, EPHX2, LAMC3, SIGLEC6, NDUFS4, EVI5L, METTL21EP, ENSG00000233259, CCDC144NL, ENSG00000250860, IDH1, CAMKMT, CEP85, ENSG00000226747, MYNN, ENSG00000248532, RREB1,
MIF4GD, PTPRF, RRS1-DT, MRM2, PSME2P3, EGFR, ANGPTL1, SNORD93, USB1, NUP133, RASAL1, CCDC18, ENSG00000256566, CCL4L2, ENSG00000267140, TBC1D5, AC254633.1, GPRASP3, AC126175.2, MMACHC, TAGLN3, CEP78, GSDMB, KRT6B, ENSG00000274086,
AC092119.2, RNVU1-4, ENSG00000214900, DBF4, MPLKIP, CFAP65, KLF2, PSMA4, TMC4, ENSG00000267858, C19orf48P, AL353708.3, FKBP1A, IGHV1-14, LINC00528, ENSG00000261220, TFAP2C, RARS1, ENSG00000271538, TMEM9, SDAD1P1, DOLPP1, ADAP2, BAZ1A-AS1, YPEL3,
CHIC2, GALNT7-DT, AC092431.1, ADAMTS15, LDHA, ENSG00000260156, AL049874.3, ZFYVE27, ENSG00000279123, UGT2B4, BBIP1, OTOF, ENSG00000279588, PPP1CB, DYNLT1, KNL1, H4C12, C18orf32, GNAL, AL358472.4, SNF8, ENSG00000223562, ENSG00000223653, SCARB2, ETFRF1,
ENSG00000259003, PCGF5, AL162258.2, MIR152, SLBP, E2F8, ZZEF1, LINC03100, PRKACA, KLF6, SLK, NECAP2, LSM2, ENSG00000279901, IFRD1, ZNF428, ENSG00000236005, SOX2, NGEF, LRBA, SH3PXD2A-AS1, CSNK1G1, THAP9, AC093484.2, KDF1,
ZNF235, C17orf75, ENSG00000248993, ZNF571, AC007879.2, CBLB, GARNL3, ETV1, REXO4, AC009097.4, TNFSF14, EID2B, GTF2IP12, SLC19A3, NEUROG2-AS1, ATXN10, LINC02985, GSDMC, EWSAT1, IGHVII-33-1, ZNF540, CCNT2, AC092120.1, C10orf95-AS1, TM9SF2,
UFSP1, TLK1, NOTCH2NLA, MTCL2, RPS16P6, DMPK, SNX32, OPN3, SERINC3, NDST1, TMF1, NUP210L, ART5, CCNO, AC139530.1, ENC1, PRIM2, CSMD3, RAC1P7, EIF3A, AC013480.1, TRIP12, CBL, PIK3CD-AS1, HACD2,
ADGRL3, PCNX4, VCF1, MRFAP1L2, BBS4, SH3BP4, CSPG4P13, PEA15, ENSG00000260338, ZNF439, ZNF772, U2SURP-AS1, AHNAK, PYCR3, AP001412.1, WNT5B, CRABP2, PAQR5-DT, TRIM16, EIF3G, DMWD, SARM1, CDK5RAP2, CRADD, ENSG00000253817,
DNAJB11, LINC01194, LOH12CR2, MTERF3, ENSG00000215483, STIP1, UBE2M, ITGB4, CA6, TEC, CCDC74BP1, ZNF572, AL357033.1, WWOX-AS2, ENSG00000272896, RN7SKP114, TMOD2, CRIP2, RNU6-1191P, ASAH1, NEDD9, AC007513.1, CCDC120, ENSG00000253493, ENSG00000250666,
TUBA3GP, RPS15P1, GPR157, SANBR, PDP2, CEACAM19, CHD4, CENPBD1P, ZZZ3, FAHD1, PELI3, PRPF38B, TMCC1-DT, ZHX1, BACC1, EHMT2, AL136309.4, DYRK4, AL512506.1, DSP, RFC4, ENSG00000226212, CPNE8, AC009720.1, ZNF510,
LINC03050, HDAC8, CCNG2, PLEKHG5, TRAPPC5, RBM10, LINC01600, RAB31, ATF7IP, PARP11, TRIM44, GPR132, N4BP2L2, MAPDA, USP3, ZNF76, TIMMDC1, AC243773.2, CAPN9-AS1, GABRB2, USP30, MIR4492, RNF25, PITRM1, CLCN3P1,
AC015853.1, HEATR1, MIR3199-2, ZNF620, AL138831.2, FRG1-DT, KBTBD6, MIR635, PEX10, MAGI2, MCRIP1, SRPK1, ZNF263, ENSG00000267952, APP, ENSG00000258982, RNASE4, SUGT1-DT, LOC100420321, RELL2, HES6, STRN, HIST1H3B, TSLIG2, MZF1,
AMZ2P1, ENSG00000230530, ENSG00000232874, MC1R, CD28, H1-1, RN7SL45P, NRGN, ZNF100, NEMP2, DCTN5, ENSG00000268230, AL132875.2, TP53I3, LIMS2, ADGRG7, RPL7AP83, LINC02749, LAMA5-AS1, MED28, PREP, ENSG00000223635, TET3, OCEL1, FLOT2,
DNAH7, ENSG00000230428, ENSG00000282527, AC135050.5, PSME2, MVK, LOC124900375, VWA7, ENSG00000256407, IL4I1, GTPBP4, SNORD35A, ELF4, LTBP1, PNMA8A, LOC105370802, ENSG00000273908, AGO2, MITF, SLCO4A1-AS1, C16orf95, TEDC1, ALG13, LINC02889, SDR42E1,
AC011445.2, RN7SL352P, OVOS2P, ENSG00000271430, WIF1, MAN2A2, RPS10-NUDT3, ENSG00000267335, MAST3, ABCB7, ZNF833P, LINC02541, PHKG2, TP53INP2, ARX, PHKB, CISD2, LOC124900322, AP003128.1, CREB3, PEX6, CTSH, ATF7-NPFF, CYP26B1, FRG1JP,
LSS, MYLIP, AL023806.1, FAU, BLTP2, TMPRSS7, RAPGEF1, PDCD1LG2, ATOSA, NTF4, LINC02593, BCAR3, PCLO, RNF26, BFSP1, ENSG00000260729, SDCBP2-AS1, KCNC4, PLPP3, CAB39L, GART, ANXA2, AC009163.7, TSKU-AS1, MYO7A,
RRAD, RTKN, ISOC1, RP9, RPL28, NBPF26, AC067969.2, ATG9B, CCDC40, PSEN2, ENTPD6, ENSG00000250343, COSMOC, ENSG00000227799, ANO7, PLAA, RFWD3, TIE1, PLEKHJ1, NKX2-1, DEMA1, RPL35, LRRC14, KPNA6, SNORA21,
ADGRE5, TAF5L, SLC30A7, PFKFB4, ENSG00000244300, WIPI2, ENSG00000231703, DEPDC4, ENSG00000283580, PDZRN4, ARFRP1, FGG, ENSG00000227195, SELENOH, SNHG5, ENSG00000213160, AL606970.1, PSPC1, A2M, MUS81, MCM8-AS1, ATF7IP2, KYAT1, LOC124902769, CLVS1,
GGT1, SLC12A8, ACSL3, AC023389.1, SCN5A, INHBE, MIR1302-3, ENSG00000250309, AC008763.1, PTCD1, MAP3K20, AC135371.1, ENSG00000267426, TTLL7, NOL11, RGP1, VEZF1, ANKRD17, ATAD5, ZNF229, TMBIM4, SLC68A1, IPO11, TMEM185A, NR2F6,
PTPRVP, AC114803.1, ZNF212, STK26, TMEM255A, METTL9, UPK3B, SULF2, SRARP, ZBTB7B, ENSG00000251550, SLC25A27, ENSG00000227497, PREPL, ENSG00000271119, NAB1, KDM6B, ETS1-AS1, ZBTB44, RGS9, CPEB1-AS1, RALGAPA1P1, IGFBP7, VWA3A, PRKD3,
EZR, SESTD1, CDK6, CCDC169, KANK1, CALHM5, SEC23IP, PDE3A, CREB3L1, INTS7, PRRC2A, AC005253.1, MACF1, ENSG00000223519, SH2D3C, RAB10, EXOC3L4, TRPT1, TMEM237, ZNF708, ENSG00000248092, RPGR, AC099508.1, THPO, ENSG00000228404,
SLC4A8-AS1, NSMF, ENSG00000262633, BNIP2, AC011471.2, Z95114.4, ENSG00000227953, EXTL1, CCDC6, ENSG00000250222, AL136982.7, MED28-DT, ENSG00000256982, ITIH4, PCSK4, SNHG28, ENSG00000272933, RCC1, AC010768.2, API5, ABHD17C, MT1P3, ZRANB2-DT, FAM86LP, PICK1,
PRR13, AC067750.1, GRIK4, ZSCAN21, MYH14, ANKRD27, SEMA6A-AS2, SLC9B2, CYP2J2, AL353732.1, ATXN7L3, ENSG00000280277, PLA2G12A, LHFPL4, ENSG00000264527, AL357518.1, SRRM2-AS1, ENSG00000248587, USP47, LRATD1, ENSG00000248184, LOC100507250, ANKRD49, RHCG, TRPS1,
DHDDS, PTPN11, ENSG00000225138, ADGRD2, IL10RB, TMEM147, MPG, PLEKHG2, LOC442427, TRAPPC12, YWHAQ, UCK1, PFDN4, CYB5R2, SAMD5, ENSG00000226427, ZDHHC2, MAD2L2, ESRP1, AL158817.1, CRTAM, ENSG00000239793, AL445490.1, MARCHF1, ENSG00000260249,
PITPNA, BCAS3, IP6K1, ENSG00000253382, SENP2, SPTB, AC004895.1, PDE4D, RRN3P1, RYK, AC139491.3, ENSG00000257221, FZD3, RGS10, MIR325HG, ELMO3, SF3B4, SKIL, TAF4B, ENSG00000203761, CBR4, SLC39A7, MIR345, ALDH1B1, ZNF521,
MYL7, GLIPR1, KMT5A, GNAS-AS1, DCAF8-DT, ENSG00000213204, ENSG00000281311, KCTD7, FGF2, DDX47, GNAQ, CEROX1, EMC9, MTF2, FKBP3, DUX4L18, XPO1, DHX34, DNALI1, RAB2A, ENSG00000234569, NDUFA13, SLC30A2, ENSG00000273345, CEP170B,
RAB28, STK35, DESI2, ADRA1D, MGAT5, AC017104.3, WNK3, LINC02872, AC093523.1, LENG1, VPS39, BX284668.6, LOC124904411, RNF138P2, PEBP4, PIK3C3, BTF3L4, LOC107984851, OSBPL3, GTF2E2, ASB7, CCNE1, SPOPL, KRT42P, NENF,
SCARB1, ANKRD37, FTCDNL1, ZNF429, ENSG00000213650, FANCE, PDZD8, RPS28, ENSG00000272277, SLC22A4, IPO9-AS1, BYSL, APOLTP, AL731577.2, AC010201.1, HNRNPUL1, PPP1R12A, ELL, NUP43, FNIP1, CAV2, ECD, C5orf22, AC073283.2, NUDT8,
MYO5A, ANXA2R, SIRPB2, LSM14B, NAGA, ZNF75D, ALDH1A2, ADARB2, ACY3, ACO1, NKD1, ENSG00000280417, SC5D, LINC00467, SCP2, NUDT22, SNX10-AS1, AL158211.3, LIN28B, HNRNPA3, USP49, MACROD2, DDX27, LOC642474, PRELID3B,
ARL1, CNGB1, MIXL1, FXYD3, UCHL1-DT, LINC02739, LINC01815, TLN2-AS2, ZNF205, GSAP, PTPA, MIS18A, RNF215, ENSG00000282222, VWDE, VARS2, TUT1, PIK3CD, ENSG00000279488, ARNT2-DT, FHOD3, RNU6-928P, HGFAC, AC010198.1, GABRA6,
VNN2, TIMM23, GRPEL2, RPL37A-DT, GLMN, PRDM4, HYOU1, ANKRD55, AC092675.1, ENSG00000236491, PTGR1, RAB3IP, NAA50, LRR1, TNNC2, ENSG00000278791, PNPLA4, CCDC42, LINC02324, ENSG00000234695, METTL26, ENSG00000250061, FUCA1, ZDHHC21, GATA3-AS1,
ENSG00000232912, SNHG29, MIR6726, ZC3H7B, CPM, LAMP3, ANPEP, TLN1, GNA13, ZNF850-DT, SLC39A3, MYO9A, HSPA5, SLC6A7, PITX3, ENSG00000228903, NOXO1, LOC100128059, RNPEP, ZNF443, CD44-DT, GOLGA5, FRMD8, ENSG00000223657, OTUD7B,
CSNK2A1, CCDC106, LEPROT, TAT-AS1, CAV1, SULT1A1, HDAC9, LMF1, ENSG00000229723, RCBTB1, UQCRFS1-DT, PRAG1, EEF1A1, COPZ2, RSPH14, WDR33, INTS6L-AS1, LINC00240, PRKG1-AS1, DDX53, INO80, BX470209.2, FAM168A, LINC02274, ENSG00000282501,
STN1, SLC30A9, CASC9, ENSG00000246203, MAF, CDR2L, CLNS1A, THAP1, PDCD10, PHLDA2, PTPRG-AS1, ADISSP, CDC42EP5, MRPL30, RPL12, PROM2, GARIN5A, USP42, PUS3, CA12, BCL10, CEP19, ENSG00000186940, IFI16, ENSG00000236514,
GLYCTK, ENSG00000265853, FUBP3, TYW3, AL359878.1, CDKN2D, ALOX5AP, ENSG00000232455, VEGFA, ENSG00000268858, NIPA1, CLN8-AS1, AC073314.1, NCAPD2, HSPBAP1P1, NAV3, ENSG00000276923, ENSG00000225506, DR1, TBCA, RIBC2, TANGO6, ZGPAT, CST7, AC145207.2,
SSU72, DYM, DGCR2, JAZF1, DNAJB5, AC022509.4, RNU4-60P, CD2AP, PPDPF, AP000864.1, ENSG00000235420, PECR, EP400P1, AC007228.1, GAS2L3, MIR4521, RBP5, AL139288.1, QTMAN-AS1, SVOPL, TMEM245, KANK2, CYB561D2, PPCS, MICAL3,
KIR2DP1, ZSWIM5, DEPDC1, AC093620.1, ZNF334, KRT16, DLX6, EIF2B5, CFAP54, NFKB1, ENSG00000274397, CHEK2, DDX59, NIPBL, PI3, AL512625.2, UGP2, FAF2, DLG1, SON, GFI1, AC026202.2, SNRPC, JPT1, XPO6,
ENSG00000249189, ZNF808, SCAND3, RPL24, ENSG00000275630, BNIP3P31, AP001432.1, CCDC24, C3orf86P, TSPOAP1-AS1, HSPA5-DT, RNU6-752P, UBE4A, EGR2, ZBTB43, ATXN7L3B, LY6H, AL049597.2, PPFIA3, WBP11, KLHL22, AGPAT5, B3GAT1, SFT2D3, GPR180,
CSGALNACT2-DT, BET1L, HROB, SALL2, ENSG00000256514, CU104787.1, CMC2, ANK2, ULBP2, ENOPH1, CYREN, SMTN, AL110292.1, LINC02245, SLC35B4, AC124067.4, ENSG00000227014, ENSG00000259424, AL512604.3, SNHG4, MPC1, ZNF101, H2AZ1, PTEN, CYGB,
GPT2, LRRCC1, SNORA37, ENSG00000259641, SMLR1, EOLA1, Y_RNA, GNAI3, PANK1, EMP1, GOLGA7B-DT, SOX1-OT, TMX3, ENSG00000255085, DCHS2, TTC14-DT, NAT1, PAF1, RABAC1, IL3RA, KCTD21, ENSG00000253428, AL160291.1, NDUFV2-AS1, MAP3K12,
ENSG00000267121, CPEB1, AL359182.1, AC024909.1, ITGB6, ENSG00000228485, ADPRM, RDH10-AS1, CATSPERD, ARHGEF12, CARD8, PRSS23, HAR1B, CETN2, VANGL1, TTLL3, LAMTOR2, HSPE1, INTS15, ARFGEF2, FBXO16, USP28, GMFG, CDC73, SMIM1,
SH2D6, PTK2, ENSG00000231793, ENSG00000278181, AC004854.2, PHB1, IL7, EIF6, LBX2-AS1, WDFY1, C11orf91, ERICH5, PTMS, GZF1, ENSG00000283189, POLR2J4, LNX1, LDLRAP1, ACTA1, ORC2, KLK5, IRS4, RUVBL2, ENSG00000227755, ENSG00000260101,
SMAP2, GPR183, AQP12A, LINC00301, NUSAP1, BAD, RRP1B, HMG20A, MICB, RRAGA, LINC02482, EWSR1, ENSG00000280530, ATP6V1A, DAG1, NPHP3-ACAD11, ENSG00000224436, HPCAL1, LILRB3, ENSG00000261178, ALKAL2, FADD, AC127521.1, SETBP1, AMN1,
ENSG00000214145, ABCC5, PAQR3, AL500522.1, ABHD14A, MICOS10-DT, MAPK11, APOL6, TFIP11, RACGAP1, ARHGAP17, EHBP1, CKAP2L, AC005759.1, HDGF, HDHD5-AS1, LBR, ENSG00000149557, ELP4, OSBPL5, CSH2, ENSG00000248668, ZBTB14, ZSWIM1, GET4,
PARP8, NUP35, BBOX1-AS1, ENSG00000266473, LOC105375614, UBOX5-AS1, NKAP, NDUFA1, B3GALT6, MAJIN, ENSG00000272617, CD248, ENSG00000269473, MIR7-3HG, ARFGAP3, ALDH5A1, ERRFI1, LMF2, ADSS2, AC090115.1, AKAP10, RPS5P5, GALNT18, TMCC3, DNM2,
GALNT5, TMEM125, TGFBR1, ENSG00000260213, PRICKLE2, DHX29, MSN, ABHD14A-ACY1, BCL2L2-PABPN1, AL161938.1, ZNF606-AS1, MIR5689HG, RNF103-CHMP3, TTC7B, SRCAP, PYCR2, ACTR3C, PDGFA-DT, SLC2A5, ATP6V1G1, ZNF514, PARD3, LOC124909376, ENSG00000246095, ZNF638,
ZDHHC5, CHRM1-AS1, ENSG00000272721, MASP2, ACVR1, SEMA3F, PGM5, AC001226.1, SERPINA7, NTSR1, PLIN3, CRIM1, POLK, SUGT1P4-STRA6LP-CCDC180, ATRN, H4C4, ZNF433, ANKRD22, SIVA1, TYRO3, JOSD1, SERPINB9, IDH3G, HTT, FAM53A,
AP001619.1, DPH6-DT, ENSG00000271474, MAP3K2, ONECUT1, SUPT3H, HERPUD1, MYL5, PPP1R18, LINC00881, ARHGAP29, PPP1R13B-DT, ENSG00000262587, RELL1, YBX3, LLGL1, ENSG00000229413, GALNT11, ZC3H10, AL606468.1, ISYNA1, SIRT3, EMC4, ENSG00000274547, NAPEPLD,
BORA, GNPTG, SLC38A2, RAB3GAP1, PLEKHB2, SNORD1C, COQ5, CNTNAP1, RPLP2, SYT16, FIS1, LGALS9, ZNF600, SPEG, AL139230.1, CIRBP, ENSG00000229119, TMEM161B-DT, ENSG00000269590, ENSG00000231799, LILRA5, LINC02766, ENSG00000258230, DARS2, SNX25P1,
AL138895.1, CAPG, AMOTL2, DDX49, NTRK1, AP000892.1, RPL31P49, ZMYM3, TMC1, ENSG00000267088, INTS2, ENSG00000276530, MTSS1, ENSG00000279658, ENSG00000249881, NR1I2, NAGLU, TAP1, FAM149B1, PPP2CB, AC109492.1, AC027451.1, EEF1B2, ZNF574, ANKRD40CL,
TXNDC11, FOXP1, OPA3, RRAS2, DCBLD2, CALML4, LINC02997, DPPA5, ANKRD20A3P, TWF1, RABGGTA, ENSG00000279956, PCMTD2, ZNF791, WDR26, CEACAM6, SAMTOR, MRM1, DYNC2I1, NMNAT1, SNRK, TNRC6C-AS1, DMGDH, TIPARP, GRM6,
TTC12, ALKBH6, EXD3, ZNF280C, AL031280.1, NTAN1, AVPR1B-DT, TUBA1C, AC093117.1, MIR600HG, AL139424.1, SNORA38, AC093152.1, HSPA1L, TTC17, ALG1L2, MPIG6B, JAML, FUT8, YIPF1, RPL36A, CIB4, SCART1, ARL2, MAN1C1,
DSC2, AC127537.1, WDR17, LOC124904686, RASL10B, TBXT, TUBB, TFDP2, LOC124903931, RN7SL470P, IQCH, AC005972.1, AC106892.1, SAMD4A, FBXO28, DHX40, SMC4, ADAM2, ARK2N, C2CD2L, LYRM7, LINC02609, TTI1, PLCXD1, LINC01960,
AC020922.4, KRT19, H2AC4, AC023137.1, TIMP1, DHCR7, SNRNP27, SLC25A38, MIR584, ENSG00000227492, CKS1B, GINS3, CNOT4, M6PR, SMG5, ENSG00000273297, BAG2, GNPDA2, AC091212.1, SMIM3, ARHGAP12, AC010487.3, TRGV2, ITGA9-AS1, ENSG00000271040,
ZNF280A, NCAM1-AS2, PLPPR2, ZNF253, RALY, PRR5-ARHGAP8, MIR8081, MRPS33, AL137798.1, WDR5, MLLT11, MED18, ENSG00000267986, PIK3R4, VILL, RNF139, ENSG00000228737, ENSG00000220370, YARS2, MTMR4, MRM3, TRPM2, LINC01091, RNA5SP477, H3-3B,
STT3A-AS1, COMTD1, NFIX, CISD3, ENSG00000227540, FGF5, PHLDB1, IL5, RTL5, ALG10, UBE2I, PRADC1, CISTR, DOCK2, LYST, OCIAD2, ETNK2, LOC100130612, AC007389.5, KLRF1, MCUR1, ENSG00000277444, SMYD2, NPR1, ACOXL-AS1,
IST1, CXXC5, C3, AP000777.1, RHBDL3, RC3H1-DT, PTPN21, C14orf93, LRIG3-DT, AC136475.7, GGT6, DSCAM, HELZ2, TMEM30A-DT, CFAP20, ORAI3, CEMP1, KAT2A, TBL3, ENSG00000258380, AURKA, ZNF177, BNIP3P19, ZNF146, RN7SL68P,
LUC7L, ENSG00000229666, HASPIN, SPSB3, TNFRSF11A, HEY2, APOBR, CHCHD4, FAM20B, MARCHF8, WASH2P, ENSG00000270419, RAB3C, TEKT2, AL132711.1, ENSG00000269243, KLF4, ENSG00000260664, AC104985.1, GPR199P, RHOXF1P1, FYCO1, AP002008.1, ENSG00000283563, ENSG00000226239,
GAN, CAT, NUS1, ENSG00000232332, HTT-AS, HM13-AS1, KRT18P53, ENSG00000279184, ZNF224, INTS4, SORBS2, C12orf42, STX8, SLC35F5, NUBPL, PLPPR5, ENSG00000267228, DDX52, AL355482.1, ENSG00000258186, ENSG00000250603, MCMDC2, SMIM19, TMEM169, UNKL-AS1,
TPH2, ENSG00000262408, AC103563.2, ZNF470-DT, BLOC1S6, SLC25A39P2, LINC01629, ENSG00000226856, ZSCAN23, MYL11, TMEM258, FAM13C, ENSG00000233108, AL442128.2, LINC01270, DHX8, MAP3K4-AS1, ENSG00000253269, MIR762HG, DBP, RYR3-DT, ENSG00000278863, COX5B, MT-TS1, IFNGR2,
NFE2L2, PCSK7, BRCC3, ACTG1P19, ARMCX6, PSMB10, CHRM3, CCDC93, ITGB1-DT, IVNS1ABP, H4C5, DNAJC8, AC134349.1, MIATNB, KAT6A, ENSG00000229162, ZNF490, CCNI, AC008440.3, LRRC32, CD68, LOC105374971, ENSG00000267582, IGFBP5, ALYREF,
NSMCE1, GABARAPL2, LINC00560, PPP1R13L, VIPAS39, AC017083.1, PIGL, BTNL12P, NANOS3, ADGRL1, STX6, RDM1, GGACT, INSIG1-DT, C1QTNF2, LOC100505985, IRF8, TRNT1, AL158152.2, EPSTI1, DMRTA2, MCM3AP-AS1, IGLV9-49, DRG1, STK32C,
XTBD1P3, HNRNPUL2, RBMXL2, NDUFB6, SH3TC2, BOC, AIMP1, CDC40, NCAPG2, MGAT2, BX323046.1, ENSG00000229291, TFG, NFIB, USP11, AC135012.1, SDK1, LRWD1, NPTX2, SCFD2, SMIM29, ENSG00000230157, RASSF4, SAT1-DT, CLEC16A,
CIRSR, ENSG00000234535, ARHGEF39, ENSG00000272822, IRF6, TNFRSF11B, ENSG00000205622, ENSG00000268067, ENSG00000279212, EFNA1, CIAPIN1, CHMP2A, WDR18, REXO5, TRAPPC4, IFT172, PTPN18, MCRIP2, SPMIP9, AL807757.2, ENSG00000269646, TRMT10C, MIR4500HG, ANG, FUOM,
MSANTD3, ENSG00000267416, AC069079.1, NSUN4, LINC00845, ENSG00000250264, IGKC, SLC38A12, LUC7L3, SH3BGRL, PNPT1, IL18R1, SCRN3, GRSF1, NDUFB11, BIN1, ACTB, SGPL1, EHBP1L1, TIMM13, SLC16A6, BICDL1, DUSP14, TPBG, ENSG00000276528,
GRHL2, RPS18, NUBP2, SLC24A1, PSTK, AL360270.3, KCNH8, BRCA1, AC131212.1, RNA5SP298, ACVR1B, FAM174A-DT, PARK7, SLC44A2, UQCC1, KCTD1, ZNF736, AC092295.1, AC092941.2, RPL23AP7, ENSG00000256206, SPRY1, ZKSCAN4, H2AC8, GRIN2B,
PAG1, AC145285.6, TOPORS, ARL6, AC010997.5, ATG14, AC011731.1, DUSP28, RPP25L, TBC1D2B, FLYWCH2, ENSG00000254027, AL354919.2, WDR38, NMUR1, AC121338.2, RBMS1, ANKUB1, DENND5B-AS1, UFD1, ESYT2, PRKD3-DT, OGFOD2, ENSG00000237027, TADA1,
RNA5SP21, KLRK1-AS1, KCNAB2, ENSG00000279930, BMS1P4-AGAP5, ATP9A, CTBP1-DT, SLC35G2, TRIB1, ZNF589, SLC60A2, AL356309.1, AC018558.2, IZUMO4, OSBP, TREML2, TAF15, RN7SL363P, ENSG00000239944, PANK1-AS1, CXCR4, BAG1, TTLL4, TOR3A, RIC1,
AC008567.2, ENSG00000224063, ENSG00000241661, CENPW, ENSG00000238290, ENSG00000269859, COX8A, AC006483.2, NSUN6, AC006357.1, GCA, ING3, LOC101928401, TRAJ33, ZFP69, UROD, ACADM, BATF, RBM12, HERC5, GIN1, FBXL3, AL021578.1, ENSG00000253720, LINC00479,
APAF1, CSNK1G3, SLAMF7, HHIP-AS1, MEAF6, ENSG00000231566, ZNF222, AL031123.2, LRRC8D, AL117332.1, HSF4, MAP3K11, RN7SL494P, LOC124900562, TLL2, RASA3, CNPY3, MRFAP1, TSC22D1-AS1, GDE1, SPECC1L, LGALS1, RPS4XP16, CHN1, ENSG00000279176,
ENSG00000233825, LOC100128079, BNC1, CHMP4C, SNAP25-AS1, ZBTB18, LOC124902076, LOC105377329, LINC02282, SAG, ENSG00000272693, PDE4A, SDHA, NDUFAF3, ENSG00000270202, TBX18, CNOT7, MIR941-2, SLC12A5-AS1, ENSG00000276089, RPLP0, MT-CO1, IFNLR1, ENSG00000258790, Z99943.1,
MYL12B, PCDHGA8, SYNCRIP, RPL7P50, BASP1, PAK1, ADCY1, HLX, RNU6-563P, MMS22L, LARP4, RHOG, CHAMP1, ANO10, CD109, MIMT1, SLC10A7, TP53INP1, ENSG00000244036, SAT2, SLC39A4, FAM234A, PIGZ, OSGEPL1-AS1, TMEM175,
NPHP4, LRIG3, STIM2-AS1, DEF8, ENSG00000267581, MKNK2, AL732292.2, SOAT1, GABBR1, PSMC6, EIF4EBP3, ENSG00000225603, ZMAT3, ENSG00000280152, PDZD4, FBXO47, CENPN, MTCO3P47, ARTN, ENSG00000229672, MIR5188, EEF1A1P23, TFAP2A, WDR73, AK6,
RNU5F-2P, AADAT, POLR3G, ODR4, AC126696.1, AC023830.2, LINC00114, ZNF672, AC009570.1, MXD1, LIMD2, CHPF, ARHGAP33, NCOR2, AC127522.1, BTBD6, GPR162, PREX1, SLC4A7, SORT1, SEPTIN11, MTND5P11, NR2E1, SNORA71E, TESMIN,
ENSG00000239569, DDX3Y, INPP5K, ZNF587, PDE4DIPP6, ENSG00000261431, LATS2, DIO2-AS1, ENSG00000256276, MIEN1, LANCL2, LRRN1, PSTPIP1, KCNK5, PROCA1, MPV17L2, AC015912.3, PTX3, GBA1LP, CYTH2, ANKS3, PIK3CA-DT, APCDD1L-DT, TLCD4-RWDD3, RN7SL340P,
ENSG00000249540, PPP3R1, ZNF654, SERPINB6, DACT3-AS1, MT-ND2, HSPG2, TNPO1, MYRIP, TBC1D10A, SNX21, ENSG00000242735, GSKIP, TMEM186, ATP6V0E1, ACOT9, PLEKHB1, MRPL24, VMP1, HAUS8, ENSG00000253105, ZNF252P, ARHGEF19, ENSG00000163602, WDR46,
WWC3, ARHGAP27, GEMIN2, MCAT, PKN2, MANEA, ENSG00000223508, BRSK2, KRT18P60, ALAD, BLCAP, DCUN1D3, ENSG00000176882, CARD9, LHPP, LENEP, ZNF3, ING2-DT, ZNF276, ENSG00000237138, AP4M1, MGAT4B, ADIG, MPDU1-AS1, GUK1

Factor: RBPJ (recombination signal binding protein for immunoglobulin kappa J region)
